microRNA set: mir-598
Organism: Rattus norvegicus
Source: miEAA, miRBase Family precursor

microRNAs (2):
rno-mir-598-2 rno-mir-598-1
